Organism: Mus musculus
Source: miEAA, miRTarBase mature

microRNAs (1):
mmu-miR-339-3p

microRNA set: Idi1
